Organism: Mus musculus
Source: Enrichr library MGI Mammalian Phenotype Level 4 2024
Set type: genes associated with a phenotype
Resource: http://www.informatics.jax.org/

Genes (9):
Nos3 Sele Nos1 Adora2b Edil3 Glg1 Arhgap25 Adam17 Itgal

Gene set: Enhanced Leukocyte Tethering Or Rolling MP:0020333
